biotinidase deficiency
Homo sapiens, DISEASES (Jensen lab), knowledge channel; confidence from 1 to 5

A multiple carboxylase deficiency that involves a deficiency in biotinidase as the body is not able to use biotin and results in biotin deficiency, and has material basis in homozygous or compound heterozygous mutation in the BTD gene on chromosome 3p25.

Identifier: DOID:856
Synonyms: biotinidase deficiencies; BTD deficiencies; BTD deficiency; BTD-RELATED CONDITION; deficiency of biotinidase; juvenile-onset multiple carboxylase deficiency
Parent terms: is a autosomal recessive disease; is a multiple carboxylase deficiency

Genes annotated directly (1):
- BTD (biotinidase): confidence 5, MedlinePlus
